Organism: Homo sapiens
Source: Harmonizome dataset HMDB Metabolites of Enzymes
Set type: metabolite
Association: protein-metabolite associations by manual literature curation
Measurement: association by literature curation

Genes (39):
- PIGH (phosphatidylinositol glycan anchor biosynthesis class H)
- PIGN (phosphatidylinositol glycan anchor biosynthesis class N)
- B3GNT5 (UDP-GlcNAc:betaGal beta-1,3-N-acetylglucosaminyltransferase 5)
- PIGP (phosphatidylinositol glycan anchor biosynthesis class P)
- CD1C (CD1c molecule)
- GM2A (ganglioside GM2 activator)
- PIGX (phosphatidylinositol glycan anchor biosynthesis class X)
- PIGY (phosphatidylinositol glycan anchor biosynthesis class Y)
- GBGT1 (globoside alpha-1,3-N-acetylgalactosaminyltransferase 1 (FORS blood group))
- PIGQ (phosphatidylinositol glycan anchor biosynthesis class Q)
- PIGL (phosphatidylinositol glycan anchor biosynthesis class L)
- CPTP (ceramide-1-phosphate transfer protein)
- CD1A (CD1a molecule)
- PIGB (phosphatidylinositol glycan anchor biosynthesis class B)
- GPAA1 (glycosylphosphatidylinositol anchor attachment 1)
- GLTP (glycolipid transfer protein)
- PIGS (phosphatidylinositol glycan anchor biosynthesis class S)
- PIGF (phosphatidylinositol glycan anchor biosynthesis class F)
- PIGK (phosphatidylinositol glycan anchor biosynthesis class K)
- PIGM (phosphatidylinositol glycan anchor biosynthesis class M)
- CD1E (CD1e molecule)
- PIGO (phosphatidylinositol glycan anchor biosynthesis class O)
- CD1B (CD1b molecule)
- B3GALT5 (beta-1,3-galactosyltransferase 5)
- CD1D (CD1d molecule)
- PIGZ (phosphatidylinositol glycan anchor biosynthesis class Z (Gwada blood group))
- NPC2 (NPC intracellular cholesterol transporter 2)
- GLTPD2 (glycolipid transfer protein domain containing 2)
- LBP (lipopolysaccharide binding protein)
- PIGU (phosphatidylinositol glycan anchor biosynthesis class U)
- PLEKHA8P1 (pleckstrin homology domain containing A8 pseudogene 1)
- PIGT (phosphatidylinositol glycan anchor biosynthesis class T)
- PIGW (phosphatidylinositol glycan anchor biosynthesis class W)
- PIGC (phosphatidylinositol glycan anchor biosynthesis class C)
- PLEKHA8 (pleckstrin homology domain containing A8)
- GBA2 (glucosylceramidase beta 2)
- PIGG (phosphatidylinositol glycan anchor biosynthesis class G (EMM blood group))
- PIGA (phosphatidylinositol glycan anchor biosynthesis class A)
- PIGV (phosphatidylinositol glycan anchor biosynthesis class V)

Set: Ganglioside GT1c (d18:1/24:1(15Z))
Link: http://www.hmdb.ca/metabolites/HMDB12018
